Cervical_Rosty05_51genes
Homo sapiens, GeneSigDB

Table 3. Genes with higher expression in FGFR3 mutated cervical carcinomas compared to wildtype FGFR3 cervical carcinomas.

Tissue: Cervical
Study organism: Human
Platform: affy_U133A
Source paper: PMID 15869706, Table31

Genes (46):
- ZNF257 (zinc finger protein 257)
- PPFIA4 (PPFI scaffold protein A4)
- DDO (D-aspartate oxidase)
- NHLH2 (nescient helix-loop-helix 2)
- ACACA (acetyl-CoA carboxylase alpha)
- CALML3 (calmodulin like 3)
- AVP (arginine vasopressin)
- RAPGEF3 (Rap guanine nucleotide exchange factor 3)
- KCNE5 (potassium voltage-gated channel subfamily E regulatory subunit 5)
- CPEB1 (cytoplasmic polyadenylation element binding protein 1)
- OGDHL (oxoglutarate dehydrogenase L)
- CACNB2 (calcium voltage-gated channel auxiliary subunit beta 2)
- ABCB9 (ATP binding cassette subfamily B member 9)
- POU6F2 (POU class 6 homeobox 2)
- SLC6A15 (solute carrier family 6 member 15)
- C8A (complement C8 alpha chain)
- ZNF287 (zinc finger protein 287)
- MDM2 (MDM2 proto-oncogene)
- ST18 (ST18 C2H2C-type zinc finger transcription factor)
- ADGRL3 (adhesion G protein-coupled receptor L3)
- TFAP2B (transcription factor AP-2 beta)
- NRN1 (neuritin 1)
- NEFH (neurofilament heavy chain)
- SLC4A3 (solute carrier family 4 member 3)
- SLC6A8 (solute carrier family 6 member 8)
- MEP1A (meprin A subunit alpha)
- GUCA2B (guanylate cyclase activator 2B)
- GRIK4 (glutamate ionotropic receptor kainate type subunit 4)
- CACNA2D3 (calcium voltage-gated channel auxiliary subunit alpha2delta 3)
- UPB1 (beta-ureidopropionase 1)
- SLC7A8 (solute carrier family 7 member 8)
- CCL13 (C-C motif chemokine ligand 13)
- TRIM2 (tripartite motif containing 2)
- GNAO1 (G protein subunit alpha o1)
- MYF6 (myogenic factor 6)
- RHAG (Rh associated glycoprotein)
- CAMK2B (calcium/calmodulin dependent protein kinase II beta)
- FGFR3 (fibroblast growth factor receptor 3)
- SMARCA4 (SWI/SNF related BAF chromatin remodeling complex subunit ATPase 4)
- NECTIN1 (nectin cell adhesion molecule 1)
- RNF6 (ring finger protein 6)
- ZXDA (zinc finger X-linked duplicated A)
- NR1D1 (nuclear receptor subfamily 1 group D member 1)
- ANKRD6 (ankyrin repeat domain 6)
- DBP (D-box binding PAR bZIP transcription factor)
- CAMK1G (calcium/calmodulin dependent protein kinase IG)
